# anterograde axonal transport of mitochondrion

Organism: Rattus norvegicus
Source: Gene Ontology annotations
Aspect: biological process
Evidence codes: IBA biological aspect of ancestor; ISO sequence orthology

The directed movement of mitochondria along microtubules in axons away from the cell body and towards the presynapse.

Genes annotated directly (5):
- Kif5a (kinesin family member 5A): involved in, IBA
- Agtpbp1 (ATP/GTP binding carboxypeptidase 1): acts upstream of or within, ISO
- Kif5b (kinesin family member 5B): involved in, IBA
- Kifc2 (kinesin family member C2): involved in, IBA
- Agbl4 (AGBL carboxypeptidase 4): acts upstream of or within, ISO

Identifier: GO:0098957
Synonyms: anterograde axon transport of mitochondria
Parent terms: is a anterograde axonal transport; is a axonal transport of mitochondrion
